# Carcinogenesis (part 1 of 2)

Organism: Homo sapiens
Source: DisGeNET, all sources
Class: Neoplastic Process

Score 0.3 or more (15):
- ABL1 (ABL proto-oncogene 1, non-receptor tyrosine kinase)
- BRAF (B-Raf proto-oncogene, serine/threonine kinase)
- CAV1 (caveolin 1)
- CDKN2A (cyclin dependent kinase inhibitor 2A)
- ERBB2 (erb-b2 receptor tyrosine kinase 2)
- KRAS (KRas proto-oncogene, GTPase)
- NFE2L2 (NFE2 like bZIP transcription factor 2)
- MIR143 (microRNA 143)
- MIR203A (microRNA 203a)
- CUX1 (cut like homeobox 1)
- PAFAH1B1 (platelet activating factor acetylhydrolase 1b regulatory subunit 1)
- DNMT1 (DNA methyltransferase 1)
- DNMT3A (DNA methyltransferase 3 alpha)
- SNORD50A (small nucleolar RNA, C/D box 50A)
- SNORD50B (small nucleolar RNA, C/D box 50B)

Score 0.1 to 0.3 (679):
NAT1, NAT2, ACTB, PARP1, ADRA1A, ADRA2B, AFP, AGER, NR0B1, AHR, AKT1, AKT2, ALDH1A1, ALDH2, ALK, ALOX5, ALOX15, ANXA1, ANXA2, APC, APEX1, XIAP, FAS, AQP3, AR,
ATF3, ATM, AXL, BAG1, BAX, CCND1, BCL2, BCL6, BDNF, BMI1, BRCA1, BRCA2, BRS3, BSG, KLF9, KLF5, BUB1, CA9, CALR, CASP3, CASP8, CASR, RUNX2, RUNX1, RUNX3,
CCK, CCND2, CD44, CD47, CDK1, CDC20, CDC25A, CDC42, CDH1, CDK2, CDK4, CDK6, CDKN1A, CDKN1B, CDKN1C, CDKN2B, CDKN3, CDX2, CEACAM5, CHEK1, CISH, CLU, COL2A1, COMT, KLF6,
MAP3K8, COX8A, CLDN7, CPOX, CRK, MAPK14, VCAN, CCN2, CTNNB1, CYP1A1, CYP1B1, CYP2B6, CYP2E1, CYP3A4, CYP19A1, DAPK1, DCC, GADD45A, DDX3X, DDX5, NQO1, DMBT1, DNMT3B, ATN1, DUSP6,
E2F1, EDN1, EDNRA, EGF, EGFR, EGR1, EPHA2, EIF4E, ELAVL2, ENO1, EPAS1, EPHA1, EPHB2, EPHB4, ERBB3, ERBB4, ERG, ESR1, ESR2, ETS1, ETV1, ETV4, EWSR1, EZH2, F9,
PTK2B, FASN, FBP1, FGF2, FGFR1, FGFR3, FGFR2, FGFR4, FH, FHIT, FHL2, FOXM1, FOXO1, FOXO3, FLT1, FN1, FOS, FOSB, MTOR, GAST, XRCC6, GABPA, GATA3, GATA4, GATA6,
GH1, GJA1, GPC3, GLI1, GLI2, GLS, GNAS, GPR42, GPX2, GPX3, GRN, NR3C1, CXCL1, GSK3B, GSTM1, GSTP1, GSTT1, MSH6, GTF2H1, HDAC1, HDAC2, HDGF, HGF, HIC1, HIF1A,
HMGB1, HMGA1, HMOX1, FOXA1, HNF4A, HNRNPK, HOXA10, HPGD, HRAS, HSF1, HSPA4, HSPA5, HSPA9, HSP90AA1, TNC, ICAM1, IDH1, IDH2, IFI27, IFNG, IGF1, IGF1R, IGF2, IGFBP2, IGFBP3,
IGFBP7, CCN1, IL1A, IL1B, IL1RN, IL6, CXCL8, CXCR2, IL10, IL11, IL17A, ILK, ING1, INSR, JAK2, JUN, JUNB, JUND, KDR, KIT, STMN1, LCN2, LDHA, LEP, LEPR,
LGALS1, LGALS3, LOX, EPCAM, MAD2L1, SMAD2, SMAD3, SMAD4, SMAD7, MCAM, MCL1, MCM7, MDK, MDM2, MDM4, MEN1, MET, KITLG, MGMT, MLH1, KMT2A, MMP1, MMP2, MMP7, MMP9,
MMP14, MPZ, MRC1, MSH2, MSI1, MST1, MST1R, MT-CO1, MT-CO2, MTHFR, MUC1, MUC2, MUC4, MUC5AC, MUTYH, MXI1, MYB, MYBL2, MYC, MYCN, MYD88, NUCLEOLIN, NF1, NF2, NFKB1,
NME1, NOTCH1, NPM1, NRAS, NTRK1, ODC1, OGG1, PAK1, PRKN, PAX2, PAX3, PAX5, PBX1, PCNA, PDGFRA, PGR, ABCB1, PHB1, PIK3CA, PIK3CB, PIM1, PIK3CD, PIK3CG, PIN1, PKM,
PLA2G4A, PLAG1, PLAGL1, PLAU, PLK1, PMP22, POU5F1, PPARA, PPARD, PPARG, PTPA, PRKAA1, PRKAA2, PRKAB1, PRKAR1A, PRKCA, MAPK1, MAPK3, MAPK7, MAPK8, MAP2K1, MAP2K7, PRL, PSMD9, PSMD10,
PTBP1, TAS2R38, PTCH1, PTEN, PTGS1, PTGS2, PTK6, PTPN1, PTPN11, PVT1, RAC1, RAD51, MOK, RAF1, RAP1A, RARA, RARB, RB1, REG1A, RELA, REN, RET, ROS1, RPE65, S100A1,
S100A4, S100A6, S100A8, S100A9, S100B, SATB1, CCL2, SDC1, CXCL12, SDHB, SDHD, MAP2K4, SET, SFRP1, SIX1, SKP2, SLC2A1, SNAI2, SMARCA1, SMARCA4, SMARCB1, SNAI1, SOAT1, SOX2, SOX4,
SOX9, SPARC, SPP1, SRC, SST, SSTR4, SSX2, SS18, ST14, STAT1, STAT3, STAT5A, STAT5B, STC1, AURKA, STK11, SYK, SYT1, ADAM17, TAFAZZIN, TCF4, TBX3, TCF7L2, ZEB1, TERF2,
TERT, TFAP2A, TFF1, TGFA, TGFB1, TGFBR2, THBS1, TIMP3, NKX2-1, TLR2, TLR4, TMPRSS2, TNF, TP53, TP73, TRAF6, TSC1, TSC2, TSG101, TTK, TWIST1, TXN, UBE2I, UBE3A, KDM6A,
UVRAG, VDR, VEGFA, VHL, EZR, VIM, NSD2, WNT1, WNT5A, WRN, WT1, XPC, XRCC1, XRCC4, YY1, ZFP36, PRDM2, BTG2, PAX8, CXCR4, USP7, DEK, AIMP2, TFPI2, PSCA,
CCDC6, FOSL1, KMT2D, HMGA2, NCOA3, ARID1A, AXIN1, BAP1, SPOP, CUL4A, PPM1D, LGR5, TNFSF11, TP63, SOCS1, EIF3A, BECN1, TNFSF10, TRIM24, IQGAP1, NRP1, PROM1, SPHK1, SQSTM1, MBD2,
SOCS3, AIP, GPRC5A, CLDN1, MTA1, LPAR2, DCLK1, AURKB, PTTG1, PDLIM7, PIWIL1, KLF4, LONP1, ADIPOQ, COX5A, GRAP2, NTN1, ATG5, GDF15, TBPL1, PTGES, CLOCK, APOBEC3B, ISG15, HDAC9,
KEAP1, MELK, SETDB1, MED12, DLC1, NDRG1, RACK1, YAP1, PRMT5, HOXB13, CIB1, KAT5, ZNRD2, UBD, MRPL28, AHSA1, PDLIM5, POSTN, KHDRBS1, CXCR6, CTCF, DCTN6, HPSE, LILRB1, GADD45G,
SUB1, CKAP4, UBE2C, PTP4A3, RASSF1, WIF1, CHEK2, CRIPTOP6, ZHX2, SIRT2, DKK1, KDM1A, USP22, DICER1, SIRT3, SIRT1, BRD4, CBX7, LPAR3, NUP62, SNHG1, CADM1, RNF19A, WWTR1, POLDIP2,
PELP1, FOXP1, DKK3, PDCD4, RBMS3, HPGDS, RABGEF1, SGSM3, SETD2, NXT1, CD274, UHRF1, IL22, TRAT1, FOXP3, TMED7, NDUFA13, ING4, DCTN4, LEF1, PLCE1, ZBTB7A, SIRT6, GDE1, WWOX,
XAF1, TET2, TUG1, ANO1, FBXW7, MEG3, CHFR, HDAC8, METTL3, PNO1, SLC12A9, ACKR3, AKR1B10, AICDA, NDRG2, GAS5, COP1, SMYD3, TRPM8, FSD1, CDC73, MUL1, TIPE2, LIN28A, NANOG,
TET1, ARHGAP24, FSD1L, AFAP1-AS1, IL33, MTDH, MUC16, CYTOR, NLRP3, SLCO6A1, PIWIL4, PDIK1L, CBLL2, FLCN, CASC2, NEAT1, TICAM2, GSTK1, MALAT1, LIN28B, LINC01194, MIR100, MIR106A, MIR10B, MIR122,
MIR125A, MIR126, MIR137, MIR139, MIR140, MIR141, MIR142, MIR144, MIR145, MIR146A, MIR148A, MIR150, MIR155, MIR17, MIR182, MIR195, MIR19A, MIR200A, MIR200C, MIR204, MIR205, MIR206, MIR21, MIR210, MIR214,
MIR217, MIR22, MIR221, MIR223, MIR224, MIR27A, MIR31, MIR34A, MIR34B, MIR34C, MIR93, MIR17HG, ZFAS1, MIR375, MIR451A, POU5F1P3, POU5F1P4, UCA1, CDKN2B-AS1, HOTAIR, CD24, TMED7-TICAM2, COMMD3-BMI1, SPRY4-IT1, MTCO2P12,
LOC110806263, H3P9, H3P23, H3P10

Score below 0.1, mostly text-mined (5547):
ANGPT2, AQP5, ASCL1, BLM, BUB1B, CDK5, CLDN4, CREBBP, DECR1, DUSP1, E2F4, EIF4EBP1, EMX2, ERCC1, FGF8, FLII, FUS, GUCY2C, HK2, IGF2R, RBPJ, TACSTD2, MAL, MC2R, MPO,
MSH3, NOTCH2, NOTCH3, PRDX1, SERPINE1, PDK1, SERPINA1, PITX2, PLA2G2A, PML, PRKCZ, EIF2AK2, RASGRF1, CCL20, CXCL5, TAL1, TGFBI, TP53BP1, TSHR, TYMS, VEGFC, LEPQTL1, NAA10, AXIN2, BHLHE40,
PEA15, TNFRSF6B, NR1I2, RGN, ABCG2, KDM4A, DLEC1, HDAC6, NAMPT, TRIM28, SPRY2, NES, COPS5, WDR5, TBC1D9, SATB2, SRRM2, INTS6, GREM1, IL23A, TERF2IP, RNF43, PIWIL2, PBRM1, LAPTM4B,
PAG1, DANCR, CCAR2, HMGN5, MAK16, ANIB1, DLX6-AS1, MIR106B, MIR183, MIR186, MIR20A, MIR211, MIR29A, MIR301A, MIR135B, MIR373, MIR424, MIR449A, MIR486-1, SSX2B, MIR675, HOTTIP, ADAR, ADH1B, ALOX12,
BIRC2, BIRC3, BMP4, BTG1, CALB2, CCKBR, CCNE1, CDC6, CDK8, CDX1, CEBPB, CKS1B, CCR7, CREB1, CYP2A13, DCN, ACE, SARDH, DPP4, DPT, EPHX1, EPO, F2RL1, FEN1, FLI1,
NR5A2, FOXA2, HSPB1, HSPD1, ID1, IL18, IRF1, KPNA2, LMO2, LRP6, MCC, MIF, MITF, NBN, GNE, CCN3, NPC1, TNFRSF11B, PDCD1, PLA2G1B, PLAT, PRKCB, RBP1, REST, SAI1,
SRSF3, SORD, SP1, CNTN2, TFAP2C, TFE3, TFF2, TFF3, TGFBR1, TMSB4X, XBP1, XRCC3, XRCC5, DYNLL1, TNFRSF25, TNFRSF11A, CCN4, PER2, SPAG9, KL, NR1I3, LRPPRC, TRAP1, PDPN, SDS,
FSTL1, TRIM29, SPDEF, EHF, LATS2, AGO2, NOB1, HIPK2, PYCARD, NOX4, GOLM1, TLR9, ERRFI1, PINX1, PBK, PARD3, TWSG1, PCBP4, SMURF1, KMT2C, GORASP1, WNK1, PPP1R1B, ING5, SNHG12,
PRRT2, CTHRC1, FEZF1-AS1, MED19, HOXA11-AS, MIR130B, MIR23A, MIR23B, MIR29C, MIR30A, MIR99A, MIR423, MIR429, MIR494, MIR506, CRNDE, MIR590, CCAT1, JAG1, AGT, AGTR1, ALCAM, AQP1, AREG, ARNT,
STS, BGN, DDR1, CCND3, CD38, CDC25B, CHKA, CHRNA4, ATF2, CRYZ, CSF1, CYP2A6, EIF4G1, ELK1, CTTN, EPHA3, EREG, MECOM, FGF3, FOXC2, FSHR, GAPDH, GHRH, GJB1, HIP1,
HNRNPA2B1, HES1, HSPB2, IFNA1, IFNA13, IL6ST, PDX1, IRF4, IRS1, KRT17, L1CAM, MEIS1, MMP3, MRE11, MTR, NEDD4, NEU1, NFKBIA, NNMT, NOS3, NUP98, PDGFRB, PGK1, PLG, POLB,
PRKCI, MAP2K5, PRNP, RASA1, OPN1LW, RPL36A, RPS6KB1, SFRP2, SLC22A3, FSCN1, SOD2, SOS1, SOX11, SRY, TBX2, HNF1A, TEAD1, TIMP1, TIMP2, SUMO1, UCHL1, UCP2, WNT2, YWHAZ, PCGF2,
FZD4, FZD7, RECK, LMO4, RIPK1, CFLAR, MBD4, LATS1, ZBED1, NOLC1, PPIG, RECQL4, TRAF4, KMT2B, MTSS1, ZEB2, SRA1, CDK2AP2, AKR1A1, AGR2, NEK6, SEPTIN9, PPARGC1A, SPIN1, RAB40B,
PIM2, RPP14, PSIP1, KLF8, TPX2, KDM4B, JMJD6, SIRT5, TRAM1, TNFAIP8, LETMD1, CHD5, PHGDH, ACAD8, CACYBP, LAMTOR2, SF3B6, UGT1A7, CEP55, KDM3A, GKN1, EIF5A2, CEMIP, GOLPH3, SMURF2,
WDR77, VTCN1, TBL1XR1, REG4, TCHP, FOXD2-AS1, RIOX2, CKS1BP7, DAB2IP, OXER1, ZEB1-AS1, GPRC6A, TRIM59, MACC1, ZACN, MIRLET7B, MIR107, MIR19B1, MIR200B, MIR222, MIR30D, MIR33A, PIM3, MIR133B, MIR340,
MIR372, CISD2, MIR146B, MIR503, MIR455, SNHG6, LINC-ROR, PERCC1, H3P8, ACACA, ALPI, ALPP, APP, KLK3, TRIM23, BMAL1, ATOH1, ALDH7A1, ATRX, BARD1, BCL3, CEACAM1, CAMP, CASP1, CAT,
CD36, CD40, CD74, CDH13, CDKN2C, CTSD, CYLD, DAB2, DACH1, DAP, DAXX, BRINP1, E2F3, EEF1A1, ELF3, EPS8, ERCC2, F2R, FAP, FGF10, FKBP4, FOXC1, GDNF, GPI, CXCR3,
GPER1, GRB2, GSN, H2AX, NRG1, HNRNPA1, HNRNPD, HOXA@, HTC2, IAPP, IDUA, IKBKB, EIF3E, ITGB1, KCNH1, CEACAM6, NEDD9, NEK2, NFATC2, NOS2, YBX1, P4HB, PA2G4, REG3A, PAWR,
PDPK1, PFKFB3, PGC, POMC, MED1, PPP1R8, PRLR, PTK2, RAD9A, RAP2B, RBL2, RNF2, RPS6KA3, RPS27, SCD, CCL4, SDHC, SRSF1, SHH, SIAH1, HLTF, SNCG, PRDX2, TEK, TPT1,
TSPY1, MZF1, SLC7A5, TKTL1, NR0B2, RASAL1, CUL4B, PARG, KHSRP, NUMB, KSR1, TSC22D1, IER3, BCL10, BTRC, HSPB3, CLDN2, TMSB10, ADGRG1, NHERF1, EIF4A3, FRAT1, STUB1, IKZF1, IFITM3,
RBM14, MAD2L2, CARM1, MYBBP1A, ATG7, OLFM4, TXNRD2, PLK4, KDM5B, SMR3B, MALT1, RALBP1, BTG3, FERMT2, CBX3, OIP5, KLRK1, TRIM32, SULF1, ANGPTL2, PES1, KANK2, LRIG1, GNL3, IL37,
EML4, UBE2T, EEF2K, RRM2B, GAL, LINC00328, HSPA14, SIRT7, NLK, CDK12, SMOX, TRPM7, QRSL1, DEPDC1, NLRP2, RNF20, PDXP, PAK5, CBX8, GATAD2B, INTS2, PCDH10, SUGP1, LGR6, SOX17,
FTO, CD276, CLPTM1L, RASSF5, SOX7, MAGT1, KDM2B, TP53INP1, EGLN2, MRGPRX3, MRGPRX4, C10orf90, TSACC, GPR151, CACUL1, ZNF569, PAQR3, MPEG1, MRGPRX1, HNF1A-AS1, HAGLR, CASC15, MIR132, MIR134, MIR152,
MIR193A, MIR212, MIR29B1, MIR29B2, MIR32, MIR96, VN1R17P, GPR166P, MIR324, MIR326, MIR425, DUXAP9, MIR363, MIR490, MIR539, MIR421, MIR613, SNHG16, RBM14-RBM4, KLRC4-KLRK1, FALEC, PANDAR, ACLY, ACTN4, ADAM10,
ADM, AGTR2, ALOX15B, ANXA6, FASLG, ARSA, BCR, C1QBP, CASP9, CBL, CD80, CD151, CFL1, FOXN3, CCR5, CCR6, COL11A1, CLDN3, CRABP2, CRP, CRYAB, CSF2, CTNND1, CTSB, CTSL,
CXADR, CYP24A1, CYP27B1, DDB2, ELANE, ELAVL1, EP300, EYA4, ESRRB, ACSL4, FAT1, NR5A1, G6PD, GAS6, GGT1, SFN, GPX1, GTF2H4, TLX1, HOXA5, HOXA13, HOXB7, IL4, IL13, ING2,
INHA, CD82, KIF2A, KRT5, KRT14, KRT19, LASP1, LIF, MARCKS, MBL2, CD46, MAP3K11, MPG, CITED1, MTAP, NUDT1, NFATC1, NFKB2, NOTCH4, NPR1, NTS, NUP88, PEBP1, PCDH8, CDK14,
PGF, SLC25A3, PLD1, PPIA, PROX1, LGMN, KLK7, PSAP, PTH, PTHLH, PTK7, PTPN6, PTPN13, KDM5A, RBBP6, RBP4, BRD2, RREB1, RRM2, S100A2, CCL5, SFPQ, SGCB, SHBG, SIX3,
SLC5A2, SLPI, SSRP1, STAT6, SULT1A1, HNF1B, TMBIM6, TERC, TFAM, TFRC, TGM2, TGM3, TLR5, TNFRSF1B, TPD52, HSP90B1, TYRO3, UBE2N, USP4, WEE1, WNT3, WNT10B, WNT11, XPO1, ZIC1,
BSND, NCOA4, USP5, NRIP1, USP9X, SMC1A, PLA2G6, TAGLN2, TNFSF13, DLK1, TNFRSF10B, CCN5, ARHGEF7, RNF8, PRC1, USP8, NEURL1, IL32, SLIT2, AIM2, ROCK2, CHD1L, IKBKE, HDAC4, PCLAF,
BMS1, GAB2, KIF14, DNM1L, HUWE1, PTPRU, KIF20A, TNK2, FLOT1, NCOA2, POLD3, POLQ, STAG2, COPS6, PRDM5, GALNT6, PADI2, TUSC2, NLRP1, SMG1, CIC, WWC1, SASH1, ZNF629, ARL2BP,
PADI4, TMEFF2, POT1, PRPF31, NUPR1, HBP1, FOXD3, NOX1, GNMT, REM1, ATAD2, TBK1, PRSS50, NOP53, DELEC1, SH3GLB1, ANGPTL4, EGFL7, ZMYND10, ATRAID, MAP3K20, EGLN1, PGPEP1, NSD3, LGR4,
TRPV6, SULF2, C1GALT1, TIGAR, ZNF398, SEMA6A, CIP2A, TRIB3, PRDM14, TSPYL2, LRRC4, NOD2, CARD9, DEPTOR, STK33, FAT4, PALB2, GRHL2, FER1L4, ZNF436, MAP1LC3B, SPZ1, IL17F, AMER1, CTCFL,
BRI3BP, IL23R, PLB1, NLRP6, IL27, TINCR, ZNF763, HOXA-AS2, SOX2-OT, KMT5A, MIR130A, MIR154, MIR15A, MIR185, MIR191, MIR215, MIR216A, MIR27B, MIR296, MIR30C2, MIR320A, MIR335, MIR452, MIR495, MIR505,
MIR542, TSPY3, HULC, MIR873, MIR885, TSPY10, MIR1246, MIR1291, H3P41, OCLN, CASC9, ABO, ACAT1, ADRB2, ALB, ANGPT1, ANXA5, ANXA7, APAF1, APEH, BIRC5, APOB, APOBEC1, APRT, RHOA,
ARR3, ATF1, ATF4, ATP2A3, BCHE, BMP2, CBFA2T3, CCNA2, CCNB1, CCNG1, CD28, CD34, CDK11B, CEBPA, CHUK, CKS2, COL11A2, COMP, CRH, CSF1R, CST3, CTBP2, CTLA4, CYP2D6, CYP17A1,
CYP26A1, DAPK3, GSDME, DLD, DLX4, DMP1, DMRT1, DSC2, RCAN1, DSG2, DSPP, E2F2, EBF1, EPHB6, EPOR, ERCC4, ERN1, ESRRA, ETS2, ETV6, F2RL2, FABP4, FABP5, FANCD2, EFEMP1,
FGF1, FGF4, VEGFD, FOXF1, FOXF2, FOXE1, FLOT2, GJB2, GLDC, GLI3, GNA12, GNAQ, GOLGA2, GOT2, GPC1, FFAR2, GRB7, PDIA3, GSTM2, GTF2H2, H2AZ1, HK1, HLA-G, HMGB2, HNRNPL,
HOXA1, HOXA9, HOXC8, HPN, IRF8, IGFBP5, IL2, IL6R, IDO1, INPPL1, IRF2, ITGAM, KCNMA1, KISS1, KRT7, KRT8, LGALS4, LGALS9, LIG4, LMNA, LMO1, MAX, MC1R, CD99, NR3C2,
MMP8, MMP11, MSN, MSX1, MT2A, TRIM37, NCAM1, NEDD8, NEUROD1, NGF, NGFR, SLC11A2, NRF1, NTRK3, ROR2, OPCML, OSM, OTX2, PAH, PEG3, PER1, PIK3R1, PIP, PITX1, PLAUR,
PLCB3, PLCL1, PLCG1, PLEK, PMS2, PON1, POU1F1, PPP2R1B, PRKD1, HTRA1, PTGER4, PTMA, PTN, PTPN12, PTPRJ, PTX3, RAC3, RALGDS, RARRES2, RBBP8, RBM3, REL, RENBP, RMRP, RNASE3,
ROCK1, RPS6KA1, RPS15A, RRAS, S100A11, SAFB, SAT1, CCL19, CCL21, CXCL11, SIAH2, ST6GAL1, SKI, SLC1A5, SLC2A3, SLC3A2, SLC9A1, SMARCA2, SOX1, SPG7, SREBF1, SRF, ST13, STIM1, SUV39H1,
TCF3, TCF21, TFCP2, TGFB2, THRB, TLE1, NR2E1, TNFAIP3, TOP2A, TTF1, UGT1A, UQCRFS1, USF1, USF2, VCAM1, WNT7A, XIST, XPA, YES1, ZFX, ZNF217, SEMA3B, MAFK, NR4A3, ADAM12,
TAM, H4C9, H4C1, H4C4, H4C6, H4C12, H4C11, H4C3, H4C8, H4C2, H4C5, H4C13, H4C14, PLA2G10, CUL3, IFITM1, PIAS1, UNC5C, EIF3C, INPP4B, SOCS2, FUBP1, TIMELESS, F2RL3, USP14,
USP6, USP10, GCM2, EEF1E1, MACROH2A1, AKAP12, KLK4, ESPL1, MAML1, MVP, FGF19, NR1H4, RBX1, AKT3, SMC4, ZNF197, TRIM13, PAK4, DLEU1, NDC80, CIB2, HTATIP2, SLC34A2, IGF2BP1, IGF2BP3,
CELF1, USP39, PPP1R13L, PGRMC1, NMU, KCNQ1OT1, RIPK3, WWP1, CNMD, DNAJB4, CORO1A, AKAP13, PARK7, MGLL, RRAS2, MORC2, MMRN1, ATF6, RAB3GAP1, KDM2A, EPB41L3, NEDD4L, SUZ12, SEC14L2, KIF4A,
KLK5, BRMS1, ABI3BP, PTPN23, GLCE, PABPC1, MLH3, SND1, BBC3, DKK2, GLS2, RGCC, BRD7, CARD10, POLR1H, STOML2, BHD, APH1A, NUSAP1, METTL13, SUFU, ZNF44, RSF1, IL17D, RIPK4,
RETREG1, SYTL2, LAMTOR1, SLC52A1, PRMT6, AMBRA1, PRR11, EAF2, POLE4, RAD18, PMEPA1, EMSY, CIAPIN1, SALL4, GFOD3P, MTA3, USP28, POLD4, SAV1, NSD1, BCL11B, CENPH, PINK1, MARCKSL1, CUEDC2,
MAPKAP1, FBXO31, PDGFD, WNT10A, NECTIN4, BRIP1, SETD3, AKT1S1, ECRG4, LZTS2, MAP3K21, HOPX, AFAP1L2, SNHG7, WNT3A, DNER, HTRA3, SLC52A3, ZNF501, H4C16, TPPP2, OSCP1, TRIM71, SGO1, CCDC80,
AMOT, FSIP1, RASSF6, ADAMTS18, LTO1, HEPACAM, BCL6B, PTF1A, LYPD5, LINC00319, TUSC7, RSPO2, PWAR4, NANOGP8, MIRLET7C, MIR149, MIR192, MIR198, MIR199A1, MIR199A2, MIR25, MIR26B, MIR30B, MIAT, XRCC6P5,
MIR331, MIR370, MIR196B, MIR361, MIR384, MIR31HG, H4C15, MIR409, MIR493, MIR497, MIR519D, MIR499A, RASSF10, CXADRP1, GGTLC5P, MIR92B, MUC5B, LINC00460, GGTLC3, GGT2P, GGTLC4P, MIR770, MIR708, LUCAT1, NNT-AS1,
H3P12, PGR-AS1, GHET1, CDR1-AS, H3P47, H3P5, AOC1, ACVR1B, ACVR2A, ACVRL1, ADCYAP1, AMH, ANG, ANPEP, ANXA3, ANXA4, APOE, ARAF, ARF6, RHOB, ASAH1, ASS1, ATR, AVP, AZGP1,
B2M, BCAT1, BCYRN1, BID, BMP3, DST, BPHL, CALM1, CALM2, CALM3, CASP2, CASP10, CBR1, CCNC, ENTPD5, CD59, CD63, ADGRE5, CDA, CDC25C, CDH17, CELP, CEACAM3, CEACAM7, CHD4,
CHI3L1, CIRBP, CMA1, CPE, CRABP1, CREM, CRHR1, CRKL, CRY2, CSE1L, CSHL1, CST1, CST6, CTAG1B, CTNND2, CTSZ, CX3CR1, CYP1A2, DDIT3, DKC1, DNASE1, DOCK1, DOK1, SLC26A3, DRD2,
DSC3, DYRK1A, ECM1, EEF1A2, EFNB2, EIF4A2, EIF5A, ELF4, EN2, ENPEP, EPHA5, EPHB3, FBL, ESRRG, ETV5, EYA1, FBLN1, FBN2, FGF7, FGF9, FHL1, FLT4, FOLH1, FOSL2, FRZB,
FYN, GAB1, KAT2A, GFI1, GHR, GNA11, GNAO1, GPT, CXCL2, GRP, GRPR, GSTA1, GSTM3, BRF1, GUCA2A, GUSB, H1-0, HDC, HLA-DRB1, HMMR, NR4A1, HNRNPC, HNRNPH1, HOXB8, HOXD@,
HOXD10, HPRT1, PRMT1, HSD11B2, HSPE1, DNAJB1, HSPG2, IFI16, IHH, IL2RA, IL9, FOXK2, ILF2, ILF3, IREB2, IRF3, IRF7, ISG20, ITGA5, ITGB4, EIF6, ITGB6, JAK1, KCNH2, KIF5B,
LAMC2, LCP1, LGALS7, LIMK2, LIMS1, LOXL2, LTA, CYP4F3, BCAM, TM4SF1, MXD1, SMAD1, MAF, MAP6, MBD1, ME1, MECP2, MEFV, MAP3K3, MFAP1, MKI67, AFDN, FOXO4, MME, MMP10,
MMP13, MNAT1, MNT, ABCC1, MSMB, MSX2, MT1G, MT1M, MT3, MYCL, NELL1, NFIC, NPY, NPAS2, NRCAM, NT5E, NTRK2, NTSR1, NR4A2, P2RX7, P2RY2, PAX7, PAX9, PDGFA, PECAM1,
PKD1, PLAGL2, PRRX1, POLE, POLH, POU2F1, POU4F1, PRKDC, MAPK9, PROP1, PSG2, PSMB8, PSMD4, PTAFR, QSOX1, PTPN3, PTPRC, PTPRD, PTPRG, RAC2, RAD52, RBBP4, RBBP7, TRIM27, RNASEL,
RNF6, RNH1, SNORD15A, RORA, RPL10, RPL15, RRAD, RXRA, S100A7, SALL2, MAPK12, SERPINB3, CLEC11A, CCL18, CCL22, SDC2, SDHA, SELENOP, SFRP4, ITSN1, SLC4A1, SLC14A1, SLC16A1, SLC20A1, SOX3,
SOX10, SPINK1, SPTBN1, SREBF2, SRPK1, SULT1E1, TAC1, TAGLN, TAP1, TBX1, TCF7, TCF12, TRA, TEAD4, TFAP2B, THBD, THRA, THY1, TIAM1, TIE1, TM7SF2, TNFRSF1A, TPD52L2, TPM1, TPM3,
TPR, NR2C2, TRAF1, TRPC6, TRPS1, PHLDA2, SCGB1A1, NR1H2, USP1, VRK1, WAS, YWHAE, ZBTB16, ZBTB17, ZNF185, TFEB, ARHGEF5, NUP214, PDHX, PTP4A2, IFT88, ANP32A, FZD1, MAD1L1, DOC2A,
CUL2, OGT, AKR1C3, PDE5A, IRS2, URI1, ADAM9, TNFRSF10C, TNFRSF10A, IL18R1, FGF18, CCN6, LDB1, CCNA1, USP13, LIMD1, PKMYT1, SLC16A4, SLC16A3, CCNE2, CBFA2T2, EXO1, OSMR, ARHGEF2, NOG,
CACNA2D2, MAPKAPK2, LHX2, QKI, EI24, CXCL14, BCAR1, RIN1, RGS6, MDC1, VGLL4, SART3, RASSF2, DLGAP5, IST1, LRIG2, RHOBTB1, ABI1, BCL2L11, UBA2, TSPAN1, RAD50, ARL4C, TOB1, PSME3,
PSMD14, KLF2, MCRS1, VAV3, TACC3, MERTK, SEMA3C, DDX17, ANP32B, TXNIP, SPINT2, DLL3, SIX2, IQGAP2, CYSLTR1, WASF3, PDE10A, RUVBL2, FGL2, EHMT2, KIF2C, NUDT21, WWP2, CDC37, POPDC1,
FAM107A, PKP3, PTENP1, FZD10, ZHX1, CHP1, USP18, PHB2, ZNF652, MAPRE1, NINL, PEG10, CDK19, PHF8, KDM6B, SEPTIN6, RHOBTB2, RYBP, HEY2, SMUG1, AMACR, SMPX, PRDX5, ARMC8, PRKD2,
TMEM158, EGFL6, CHMP2B, FBXO5, FGF21, LHX6, DKK4, RPS6KA6, MCAT, HTRA2, MCTS1, SENP1, RMC1, PSAT1, ADGRE2, DUOX2, ASCC1, RMDN1, CKLF, CLDN18, PLAC8, MEX3C, DACT1, FZR1, SNX9,
ETV7, DTL, NCKIPSD, SCLY, RTRAF, ACSL5, SPA17, LRP1B, MBD3, ANLN, KRT20, DDIT4, DLL4, UGT1A6, PAF1, AHI1, ESRP1, CASZ1, KIF26B, RMDN3, ZNF654, IL17RB, FERMT1, ASAP3, SYBU,
URGCP, WDR11, CCAR1, ASH1L, NSFL1C, MYDGF, PDGFC, DIABLO, MUC13, SLC2A4RG, SMYD2, KIF15, RAB25, SLURP1, PELI1, S100A14, MTUS1, MIB1, METTL14, HAMP, PTBP2, WFDC1, CXCL16, RPRD1B, TRPV4,
ZNF350, CLSPN, PCGEM1, PDLIM2, CDCP1, BRD9, CENPU, ZNF322, E2F8, ARMC5, SHCBP1, TLCD3A, WLS, MYCT1, COASY, SRCIN1, SETD7, HM13, SPRY4, SHARPIN, KIF18A, CDCA3, SESN2, GRWD1, CDCA7,
USP44, RHBDD1, DOT1L, SNORD35B, SPINK7, CCDC54, MYO18B, ORAI1, ZNF382, ABCC11, SNORD14B, SNORD14C, SNORD14D, SNORD14E, TSPYL5, GGTLC1, CAVIN3, MIR155HG, CYGB, VASN, UHRF2, ARL11, NIBAN1, AGAP2, TWIST2,
TMEM45B, RBM45, GATA5, E2F7, IL34, GPBAR1, RMDN2, PEBP4, SLC5A8, DDX53, GKN2, CENPX, TRIM65, RTKN2, MARCHF8, SPDYA, CTAG1A, SELENOH, TRIM49B, CXCL17, ZFP82, SNHG15, SACK1H, SCARA5, LINC01139,
STING1, IRF2BP2, C2orf68, USP17L9P, LIAT1, GTF2H5, MIRLET7E, MIR127, MIR18A, MIR184, MIR187, MIR188, MIR190A, MIR196A2, MIR197, MIR30C1, MIR98, MIR330, MIR338, MIR377, MIR378A, MIR383, MIR422A, MIR20B, MIR489,
MIR202, MIR193B, MIR498, MIR483, LGALS7B, SNHG20, H3P37, HNRNPA1P10, MIR638, MIR660, OIP5-AS1, TDRG1, HPP1, VTRNA2-1, MIR216B, MIR935, MIR760, MIR1303, LINC01133, LINC00958, CBR3-AS1, MICA, RAB4B-EGLN2, ERVK-2, ERVK-12,
ERVK-22, PCAT1, ERVK-11, BANCR, COMETT, CCAT2, ZFPM2-AS1, LOC102724197, ERVK-32, H3P42, H3P40, ABCA1, ACR, ACTL6A, ADAM8, GRK2, AP2A1, ABCD1, ALDH1B1, BIN1, SLC25A5, APOA1, AQP9, ARG2, RHOC,
RND3, ARHGAP4, ARRB1, ASNS, ATP2A2, ATP4A, ATP7A, ADGRB1, BCL2A1, CFB, BHMT, BMP1, BMP6, BMP7, FOXL2, BTF3, BTF3P11, BTK, TSPO, C5AR1, VPS51, MPPED2, LDLRAD4, PTTG1IP, CA2,
CA8, CAPG, CAPN1, CAPNS1, CASP4, CASP7, CAV2, CCNG2, CCNH, FLVCR2, CCT6A, CD8B, CD14, CD40LG, CD68, CDC5L, SEPTIN7, CDH4, CDH11, CDK7, CDK9, CDO1, CDR1, CEBPD, CHD1,
CKB, CLCN3, CCR4, ACKR2, CMKLR1, PLK3, CNR1, COL1A1, COL1A2, COL5A2, CPT1A, CPT2, CRAT, CRHBP, CRIP2, CRMP1, CSH2, CSNK2A1, CSTF2, CTBP1, CTRL, CTSE, CTSK, CTSS, CYP2C9,
CYP2J2, CYP3A5, CYP7A1, DAG1, DDB1, DDX1, CFD, TIMM8A, DLX6, DNM2, TRDMT1, DPEP1, DSG3, DSP, HBEGF, DUSP4, DUSP5, E2F5, E2F6, ECT2, LPAR1, EFNA1, EFNA3, EFNA5, EFNB1,
CELSR3, EIF1AX, EIF2S1, EIF2S3, ELF5, EMP3, ENG, EPHA7, EPHB1, ERCC3, ERCC5, ERF, EYA2, FABP7, FES, FGR, FKBP5, FOXL1, FOXJ1, FLNA, FOLR1, FXN, FRA16D, FUT1, FUT8,
G6PC1, GABBR1, GAS1, GATA2, GCK, GDF1, GDF2, GDI2, GEM, GFAP, GHRHR, GHSR, CBLIF, GCLC, GCLM, GLO1, GNAI2, MKNK2, GPX7, ARHGAP35, GRM1, CXCL3, GSPT1, GTF2B, GTF2H3,
GUCA2B, GYPA, GZMB, H3-3A, H3-3B, HAS2, HAS3, HBZ, HCFC1, HCLS1, HCRT, HELLS, HGD, HHEX, UBE2K, HLA-B, HLA-DOA, HMGB3, ONECUT1, RBMXP1, HOXA11, HOXB9, HOXC@, HOXC5, HOXC6,
HOXD3, HOXD13, HPR, ERAS, AGFG2, PRMT2, HSP90AB1, MRPL58, ID4, IFN1@, IGFBP1, IL2RB, IL3, IL4R, IL5, CXCR1, CXCL10, IRAK1, IRF6, ISL1, ITGAV, ITGB3, ITK, JAG2, JAK3,
KIR3DL1, KIF22, KRT1, KRT10, KRT18, LAMB3, LETM1, LIFR, LLGL2, LPA, LRP1, LRP5, LTBP2, LTBR, LUM, MAOA, MAT1A, MAT2A, MAZ, MB, MCM2, ME2, MEF2A, MEF2D, MAP3K5,
MEST, SCGB2A1, SCGB2A2, MGP, MGST1, MAP3K10, MLLT3, MMP15, MMP16, MSR1, MT1F, MT1JP, MT-CYB, MTNR1A, MTRR, MUC3A, MUC6, MMUT, GADD45B, MYO1D, MYO6, MYOD1, SEPTIN2, NFATC4, NFE2L1,
NQO2, NOP2, NONO, NOS1, NPPA, NPR2, NTHL1, ROR1, NUCB2, OLR1, SLC67A1, P2RX4, PCSK6, PAK2, PAX1, PAX6, PCDH7, PCK2, PCYT1A, PDGFB, PDHA1, PDK4, ENPP2, SLC26A4, SERPINF1,
PFKM, PFKP, PFN1, PGAM1, ABCB4, PHF1, PHF2, PI3, SERPINE2, PIK3C2B, PIK3C3, FXYD3, PLXNA1, PNN, PODXL, POLD1, POLR2A, POU2AF1, PPA1, PPIB, PPL, PPM1A, PPP1R1A, PPP1R3A, PPP1R7,
PPP2R1A, PPP2R2A, PRKACA, PRKCD, PRKCSH, MAP2K2, MAP2K6, PRODH, PRPS1, PRSS1, RELN, PSD, PSEN1, PSEN2, PSG9, PSMC2, PTGDS, PTGIS, PTMAP4, PTPN2, PTPN9, PTPN14, PTPRM, PTPRO, PXN,
PYCR1, PYGB, RAB5A, RAD17, RAD51B, RAG1, RALA, RAN, RAP1B, RAP1GDS1, RARG, RARRES1, PLAAT4, RBM4, RBP2, RCN1, RCN2, RECQL, RFX5, RGS2, RGS4, RHO, RING1, RNASE1, ABCE1,
ROBO2, RPA1, RPA3, RPL5, RPL11, RPL22, RPL29, RPS6KA2, RPS7, RTKN, RSU1, RXRG, SORT1, S100A3, ATXN1, SERPINB4, CCL17, SELP, SEMA3F, SFRP5, SRSF2, SFTPC, SGCG, SHC1, SHMT1,
SHMT2, ST3GAL4, STIL, SIPA1, SKP1, SLC5A5, SLC6A6, SLC7A1, SLC8A1, SLC12A3, SLC25A1, SMARCC1, SMARCE1, SMN1, SMN2, SOD1, SOX5, SPINT1, SPOCK1, TRIM21, ITPRID2, STK3, TACR1, MAP3K7, TBX15,
TRBV20OR9-2, TDG, CRIPTO3, TEP1, TFDP1, TG, TGFB1I1, TGFBR3, TGIF1, THBS2, KLF10, TIA1, TIMP4, TKT, TLN1, TLR3, TNXB, TPI1, CRISP2, TRAF2, TSNAX, TXNRD1, TYK2, TYRP1, UBE2B,
UBE2V1, UCN, SLC35A2, UPK2, UQCRC2, VASP, VAV1, VCP, VIP, TRPV1, WNT6, WNT7B, XDH, XRCC2, SF1, ZNF91, ZNF224, ZYX, FZD3, SHOC2, RASSF7, CUL5, YEATS4, CDK2AP1, TAF15,
MADCAM1, SYMPK, MLRL, LZTR1, USP11, RBM10, UBL4A, CDC7, ULK1, SNHG3, LTBP4, STK24, UTF1, CUL1, SMARCA5, IRS4, RAE1, MAP4K3, PIK3R3, IKBKG, YBX3, BARX2, DENR, MKNK1, PDLIM4,
RUVBL1, USO1, RNASET2, PTCH2, NCOA1, EIF3D, EIF3F, EIF3I, HYAL2, GALNT4, ABCC3, MBTPS1, CD164, FADD, DLEU2, KAT2B, AKAP4, APLN, EIF2S2, CPNE3, CPNE1, WASL, NOL3, TM4SF5, SEMA5A,
DOK2, PIAS2, SYT7, DIRAS3, DNAJA3, NMI, SMC3, HGS, EBAG9, BUB3, DDX21, LRRFIP1, COPB2, SOCS6, MMP20, TRIP13, CD163, KIF3B, LPXN, TMPRSS11D, MED23, GSTO1, EIF2AK3, RASAL2, KIF23,
SLC4A7, MAGED1, RPH3AL, BAG3, BAG2, RAB3D, CCL4L2, MINPP1, KIF20B, WTAP, NFE2L3, RNF7, ABCG1, PUM1, DCAF1, STARD8, RAPGEF5, BCLAF1, PIEZO1, ZBTB24, TOX4, TELO2, KBTBD11, HELZ, USP15,
USP3, TNFSF15, HNRNPDL, CASP8AP2, HDAC5, BCL2L10, CHAF1A, PARP2, PARP3, MAMLD1, RANBP9, BCAP31, EBI3, ATP6AP2, LPAR6, LPCAT3, RBM5, TSHZ1, OLIG2, ABCC4, NET1, SMYD5, SEMA3A, ANAPC10, WFDC2,
GPNMB, FST, TADA3, SEC23B, GLRX3, LAMTOR5, PROCR, PRDX4, IFI44, CXCL13, SIVA1, NPRL2, EBP, NFAT5, MAP3K2, GIPC1, PLK2, MTHFD2, FRS2, NEU3, USP20, CPSF4, BLCAP, UTS2, PRDX3

UMLS: C0596263
